GO term: urea carboxylase activity
Species: Aspergillus nidulans FGSC A4
Database: Gene Ontology annotations
Description: Catalysis of the reaction: ATP + bicarbonate + urea = ADP + 2 H+ + phosphate + urea-1-carboxylate.
Identifier: GO:0004847
Parent terms: is a ligase activity, forming carbon-nitrogen bonds
Aspect: molecular function
Evidence codes: IEA electronic annotation

Genes annotated directly (1):
- lamA: enables, IEA
